# Reactome 2013

Organism: Homo sapiens
Source: Enrichr library Enrichr Libraries Most Popular Genes
Set type: genes that appear most often in gene set libraries or data types
Resource: http://amp.pharm.mssm.edu/Enrichr

Genes (155):
ANAPC1, ANAPC10, ANAPC11, ANAPC2, ANAPC4, ANAPC5, ANAPC7, BSG, CALM2, CCNH, CCNT1, CCNT2, CDC16, CDC23, CDC26, CDC27, CDK7, CDK9, CRK, CTDP1, DLD, EIF4E, ELL, ELOA, ELOB,
ELOC, ERCC2, ERCC3, F2, FURIN, GNB2, GNB3, GNB4, GNG10, GNG11, GNG12, GNG13, GNG2, GNG3, GNG4, GNG5, GNG7, GNG8, GRB2, GTF2F1, GTF2F2, GTF2H1, GTF2H2, GTF2H3, GTF2H4,
HRAS, INS, KRAS, MAP2K1, MAP2K2, MAPK1, MAPK3, MNAT1, NCBP1, NCBP2, NELFA, NELFB, NELFE, NRAS, PIK3CA, PIK3CB, PIK3R1, PIK3R2, PLCG1, POLR2A, POLR2B, POLR2C, POLR2D, POLR2E, POLR2F,
POLR2G, POLR2H, POLR2I, POLR2J, POLR2K, POLR2L, PPP2CA, PPP2CB, PPP2R1A, PPP2R1B, PPP2R5D, PRKACA, PRKACG, PRKAR2B, PSMA1, PSMA2, PSMA3, PSMA4, PSMA5, PSMA6, PSMA7, PSMB1, PSMB10, PSMB2, PSMB3,
PSMB4, PSMB5, PSMB6, PSMB7, PSMB8, PSMB9, PSMC1, PSMC2, PSMC3, PSMC4, PSMC5, PSMC6, PSMD1, PSMD10, PSMD11, PSMD12, PSMD13, PSMD14, PSMD2, PSMD3, PSMD4, PSMD5, PSMD6, PSMD7, PSMD8,
PSMD9, PSME1, PSME2, PSME3, PSMF1, RAF1, RFC2, RFC3, RFC4, RFC5, RPA1, RPA2, RPA3, RPS27, RPS6, SLC25A6, SLC2A2, SOS1, SRC, SSRP1, SUPT16H, SUPT4H1, SUPT5H, TCEA1, UBB,
UBE2C, UBE2D1, UBE2E1, VAMP2, YWHAB
